Gene set: negative regulation of developmental growth (GO:0048640)
Species: Drosophila melanogaster
Database: FlyEnrichr library GO Biological Process 2018
Set type: genes annotated to a Gene Ontology biological process

Genes (68):
Abl, Ac76E, Acsl, Akt, bif, btl, Cip4, crb, Dad, dbo, dj-1beta, ena, ewg, ex, Fak, fkh, Fmr1, foxo, Fsn, ft, Galphao, gig, gt, hiw, hpo,
Ilp8, Itgbn, kibra, LanA, Lgr3, Liprin-gamma, Mer, Mob2, Mob4, mr, Nf1, nanos, nwk, Octbeta1R, Patr-1, plum, Pten, Rab11, Rabex-5, Rae1, raptor, RASSF8, sav, scb, Sdr,
sgg, SkpA, spartin, spas, spict, Src42A, Src64B, stj, Strip, Syp, Tao, TBPH, tor, Tsc1, Ube3a, unc-104, WASp, wts
